# autosomal recessive intellectual developmental disorder 2

Organism: Drosophila melanogaster
Source: Alliance of Genome Resources disease annotations
Evidence codes: IEA electronic annotation

An autosomal recessive intellectual developmental disorder that has material basis in homozygous mutation in the gene encoding cereblon (CRBN) on chromosome 3p26.

Associated genes (1):
- ohgt (ohgata): implicated via orthology, IEA based on CRBN (Hsa)

Identifier: DOID:0081178
Synonyms: CRBN-related condition; INTELLECTUAL DISABILITY, AUTOSOMAL RECESSIVE 2; Mental Retardation, Autosomal Recessive 2; mental retardation, autosomal recessive 2A; MRT2; MRT2A
Parent terms: is a autosomal recessive intellectual developmental disorder
